RRAD
Homo sapiens, miEAA, miRTarBase mature

microRNAs (60):
hsa-let-7a-5p hsa-let-7b-5p hsa-let-7c-5p hsa-let-7d-5p hsa-let-7e-5p hsa-let-7f-5p hsa-let-7g-5p hsa-let-7i-5p hsa-miR-1224-3p hsa-miR-125a-3p hsa-miR-1273h-5p hsa-miR-129-1-3p hsa-miR-129-2-3p hsa-miR-149-3p hsa-miR-193b-5p hsa-miR-197-3p hsa-miR-30b-3p hsa-miR-30c-1-3p hsa-miR-30c-2-3p hsa-miR-3122 hsa-miR-3149 hsa-miR-335-5p hsa-miR-3689a-3p hsa-miR-3689b-3p hsa-miR-3689c
hsa-miR-378a-5p hsa-miR-3913-5p hsa-miR-3934-5p hsa-miR-411-5p hsa-miR-4450 hsa-miR-4454 hsa-miR-4458 hsa-miR-4475 hsa-miR-4500 hsa-miR-450a-1-3p hsa-miR-4638-5p hsa-miR-4728-5p hsa-miR-4735-5p hsa-miR-491-5p hsa-miR-500b-3p hsa-miR-6513-5p hsa-miR-6779-5p hsa-miR-6780a-5p hsa-miR-6782-5p hsa-miR-6785-5p hsa-miR-6788-5p hsa-miR-6790-3p hsa-miR-6799-5p hsa-miR-6821-3p hsa-miR-6854-5p
hsa-miR-6857-5p hsa-miR-6883-5p hsa-miR-6892-5p hsa-miR-7106-5p hsa-miR-764 hsa-miR-7845-5p hsa-miR-7977 hsa-miR-887-5p hsa-miR-92a-2-5p hsa-miR-98-5p
